Transcription factor: HINFP (histone H4 transcription factor)
Species: Homo sapiens
Database: TFLink, small-scale evidence

Targets (1):
- MBD2 (methyl-CpG binding domain protein 2): inferred by curator [TRRUST]; PMID 29087512, 11553631
